Organism: Homo sapiens
Source: miEAA, NPInter mature

microRNAs (42):
hsa-miR-3167, hsa-miR-876-3p, hsa-miR-323a-3p, hsa-miR-24-1-5p, hsa-miR-595, hsa-miR-646, hsa-miR-590-3p, hsa-miR-424-5p, hsa-miR-544a, hsa-miR-503-3p, hsa-miR-532-3p, hsa-miR-4299, hsa-miR-188-3p, hsa-miR-335-3p, hsa-miR-1299, hsa-miR-3064-5p, hsa-miR-378a-3p, hsa-miR-889-3p, hsa-miR-15b-5p, hsa-miR-892b, hsa-miR-19b-1-5p, hsa-miR-3125, hsa-miR-587, hsa-miR-19a-3p, hsa-miR-1914-3p,
hsa-miR-588, hsa-miR-497-3p, hsa-miR-24-2-5p, hsa-miR-518c-3p, hsa-miR-2054, hsa-miR-22-3p, hsa-miR-19b-2-5p, hsa-miR-374b-3p, hsa-miR-6504-5p, hsa-miR-16-1-3p, hsa-miR-17-3p, hsa-miR-195-3p, hsa-miR-3190-5p, hsa-miR-409-3p, hsa-miR-647, hsa-miR-371a-3p, hsa-miR-152-3p

microRNA set: CCDC80
